Infantile histiocytoid cardiomyopathy
Homo sapiens, Enrichr library Rare Diseases AutoRIF ARCHS4 Predictions

Set type: genes associated with a disease
Resource: https://amp.pharm.mssm.edu/geneshot/

Genes (200):
ABTB1, AC018755.18, ACSL1, ADAM8, ADGRE1, ADGRE5, ADGRG3, AGTRAP, AIF1, ALOX5, ALOX5AP, ALPL, AOAH, AP5B1, APBB1IP, APOBEC3A, APOBR, AQP9, ARAP1, ARHGAP30, ARHGAP9, ARPC3, ARRB2, ATP5PF, BST1,
C19orf38, C5AR1, CCR1, CD177, CD1D, CD300LB, CD53, CDA, CEACAM3, CFP, CLEC12A, CLEC4D, CLEC4E, CLEC7A, CNPY3, CORO1A, COTL1, CR1, CSF2RB, CSF3R, CTD-3214H19.16, CTSS, CXCR1, CXCR2, CYBA,
CYBB, CYTH4, DOK3, DYSF, EFHD2, EVI2B, FAM157A, FCER1G, FCGR1A, FCGR1BP, FCGR1CP, FCGR3B, FCN1, FERMT3, FES, FFAR2, FGR, FLOT2, FMNL1, FOLR3, FPR1, FPR2, FRAT1, FRAT2, FUT7,
GCA, GLIPR2, GLT1D1, GMIP, GPSM3, GRK6, HCK, HCLS1, HK3, HRH2, ICAM3, IFI30, IFITM2, IFITM3, IGSF6, IL17RA, IL1R2, IRAK3, ITGAM, ITGAX, JAML, LAPTM5, LCP1, LILRA1, LILRA2,
LILRA5, LILRA6, LILRB2, LILRB3, LITAF, LRRC25, LSM3, LSP1, LST1, LY96, LYN, MCEMP1, MMP25, MMP8, MNDA, MSRB1, MYD88, MYO1F, NADK, NAMPT, NAMPTP1, NBEAL2, NCF1, NCF1B, NCF1C,
NCF2, NCF4, NDUFAB1, NFAM1, NLRC4, NLRP12, NOD2, NOP10, NPL, OAZ1, OSCAR, P2RY13, PADI4, PGD, PGLYRP1, PILRA, PLBD1, PLCB2, PLEKHO2, POMP, PPM1M, PRAM1, PRKCD, PROK2, PSTPIP1,
PTAFR, PYGL, RAC2, RASGRP4, RETN, RGS14, RGS19, RHOG, RIN3, RNF149, RP4-669L17.8, RPS6KA1, S100A11, S100A12, S100A8, S100A9, SECTM1, SELL, SELPLG, SHKBP1, SIGLEC14, SIGLEC5, SIGLEC9, SIRPB1, SIRPB2,
SLC11A1, SLIRP, SPI1, STX11, STXBP2, TALDO1, TBXAS1, TCIRG1, THEMIS2, TLR2, TLR4, TLR8, TMEM71, TNFRSF10C, TNFRSF1B, TREML2, TSPO, TWF2, TYMP, TYROBP, VASP, VNN2, VSIR, WAS, ZDHHC18
